GO term: epoxygenase P450 pathway
Species: Rattus norvegicus
Database: Gene Ontology annotations
Description: The chemical reactions and pathways by which arachidonic acid is converted to other compounds including epoxyeicosatrienoic acids and dihydroxyeicosatrienoic acids.
Identifier: GO:0019373
Parent terms: is a arachidonate metabolic process
Aspect: biological process
Evidence codes: IBA biological aspect of ancestor; IDA direct assay; IEA electronic annotation; ISO sequence orthology

Genes annotated directly (5):
- Cyp2j3 (cytochrome P450, family 2, subfamily j, polypeptide 3): involved in, IEA
- Cyp2b12 (cytochrome P450, family 2, subfamily b, polypeptide 12): involved in, IDA PMID:9535921; IBA
- Cyp2j4 (cytochrome P450, family 2, subfamily j, polypeptide 4): involved in, ISO
- Cyp2c11 (cytochrome P450, subfamily 2, polypeptide 11): involved in, IDA PMID:10491410; IBA
- Cyp2c23 (cytochrome P450, family 2, subfamily c, polypeptide 23): involved in, IDA PMID:10491410; IDA PMID:14742258; IDA PMID:8246128; IBA

Genes annotated directly: involved in, IBA (25):
LOC120098584, Cyp2a2, Cyp2c7l1, Cyp2b3, Cyp2f4, Cyp2t1, Cyp2c13, Cyp2e1, Cyp2c24, Cyp2c12, LOC134485234, Cyp2c6, Cyp2b14, Cyp2b2, Cyp2b21, Cyp2a1, LOC103691092, Cyp2g1, Cyp2b1, Cyp2c6v1l1, Cyp2s1, Cyp2c7, Cyp2c22, Cyp2a3, Cyp2b15
